microRNA set: oxaloacetate transmembrane transporter activity (GO:0015131)
Species: Mus musculus
Database: miEAA, GO Annotations indirect mature

microRNAs (6):
- mmu-miR-133a-3p
- mmu-miR-362-5p
- mmu-miR-210-3p
- mmu-miR-709
- mmu-miR-1a-3p
- mmu-miR-30e-5p
